retinitis pigmentosa 108
Danio rerio, Alliance of Genome Resources disease annotations

A retinitis pigmentosa that is characterized by onset of symptoms later in life (fourth to fifth decades) and that has material basis in homozygous or compound heterozygous mutation in the SAXO6 gene on chromosome 12q15. Most affected individuals experience photophobia and reduced visual acuity, and funduscopy shows the typical changes of RP, with optic disc pallor, retinal vessel attenuation, and bone-spicule pigmentary changes in the midperiphery.

Identifier: DOID:0051101
Synonyms: RP108
Parent terms: is a autosomal recessive disease; is a retinitis pigmentosa
Evidence codes: IEA electronic annotation

Associated genes (1):
- saxo6 (stabilizer of axonemal microtubules 6): implicated via orthology, IEA based on SAXO6 (Hsa)
